Gene set: HOXD13
Species: Homo sapiens
Database: Harmonizome dataset Pathway Commons Protein-Protein Interactions
Description: homeobox D13. This gene belongs to the homeobox family of genes. The homeobox genes encode a highly conserved family of transcription factors that play an important role in morphogenesis in all multicellular organisms. Mammals possess four similar homeobox gene clusters, HOXA, HOXB, HOXC and HOXD, located on different chromosomes, consisting of 9 to 11 genes arranged in tandem. This gene is one of several homeobox HOXD genes located in a cluster on chromosome 2. Deletions that remove the entire HOXD gene cluster or the 5' end of this cluster have been associated with severe limb and genital abnormalities. Mutations in this particular gene cause synpolydactyly. [provided by RefSeq, Jul 2008] (NCBI Entrez Gene Database, 3239)
Link: http://www.ncbi.nlm.nih.gov/gene/3239
Set type: interacting protein
Association: protein-protein associations from low-throughput or high-throughput protein-protein interaction data
Measurement: association by data aggregation

Genes (7):
CREBBP HAND2 MEIS1 SMAD1 SMAD2 SMAD5 UBC
